AUNIP
Homo sapiens, miEAA, NPInter precursor

microRNAs (4):
hsa-mir-181d hsa-mir-194-2 hsa-mir-30c-1 hsa-mir-6766
